Set: PMC2990745__F1
Species: Homo sapiens
Database: Harmonizome dataset PFOCR Pathway Figure Associations 2023
Description: Examples of pathways shared by a signature hub from the Wang dataset and a signature hub from the Desmedt dataset (Pathway Figure Optical Character Recognition, )
Study: PMC2990745
Link: https://pfocr.wikipathways.org/figures/PMC2990745__F1.html
Set type: pathway

Genes (16):
- RPS17 (ribosomal protein S17)
- RPL17 (ribosomal protein L17)
- RPS13 (ribosomal protein S13)
- CD14 (CD14 molecule)
- CAT (catalase)
- GCK (glucokinase)
- FAS (Fas cell surface death receptor)
- RPL34 (ribosomal protein L34)
- RPL26 (ribosomal protein L26)
- DAXX (death domain associated protein)
- RPS25 (ribosomal protein S25)
- RPS29 (ribosomal protein S29)
- STAM (signal transducing adaptor molecule)
- EPO (erythropoietin)
- RPL9 (ribosomal protein L9)
- RPS7 (ribosomal protein S7)
